Gene set: index
Species: Homo sapiens
Database: Harmonizome dataset GeneRIF Biological Term Annotations
Set type: biological term
Association: gene-biological term associations from literature-supported statements describing functions of genes
Measurement: association by literature curation

Genes (465):
ABCB1, ABCC2, ABCC5, ABCD1, ABCG5, ABCG8, ACAD9, ACE, ACSM3, ADA, ADD1, ADIPOQ, ADRA2A, ADRB1, ADRB2, ADRB3, AFP, AGER, AGRP, AGT, AGTR1, AHI1, AKT1, AKT2, ALG11,
AMELX, AMELY, AMH, ANGPT1, ANGPT2, ANKH, ANKK1, ANPEP, ANXA2, APC, APOA1, APOA5, APOB, APOC1, APOE, ARMS2, ATF6, ATM, ATP2A2, ATP2C1, AVPR1A, B2M, BAX, BCL2, BCL2L1,
BCL6, BDNF, BGLAP, BID, BIRC5, BMP4, BRAF, BRAP, BRCA1, BRCA2, C4A, C4B, CACNA1A, CALCA, CAPN10, CASR, CAV1, CAV3, CCN4, CCNA2, CCNB1, CCND1, CCNE1, CCR2, CD163,
CD24, CD27, CD34, CD36, CD40, CD40LG, CD44, CD99, CDK4, CDKAL1, CDKN1A, CDKN1B, CDKN2A, CDKN2B, CDKN2B-AS1, CDX2, CFH, CGB5, CHFR, CHI3L1, CHIT1, CHRNA3, CHRNA4, CHRNA5, CHRNB4,
CITED2, CKAP2, CKS2, CLCN1, CLU, CNOT3, CNR1, CREBBP, CRP, CSF1, CST3, CTSL, CXCL10, CXCL13, CXCL16, CXCL8, CXCR3, CXCR4, CXCR6, CYP11A1, CYP11B1, CYP11B2, CYP17A1, CYP19A1, CYP21A2,
CYP2B6, CYP2C19, CYP2D6, CYP3A4, DAPK1, DDC, DGAT1, DIRAS3, DRD2, DRD4, DSG3, DSP, E2F1, EBAG9, EDN1, EGFR, EIF2AK4, EIF4E, EIF4EBP1, ENPP1, ERBB2, ERCC2, ERG, ESR1, ESR2,
EXT1, EXT2, F7, FAAH, FABP2, FABP4, FAM241A, FAS, FASLG, FBXO32, FCGR1A, FCGR2A, FDFT1, FFAR3, FFAR4, FGF21, FGF23, FGL2, FHL1, FLI1, FLT1, FMR1, FNDC5, FOSL1, FOXA2,
FOXP3, FSCN1, FTO, FUS, FXN, GAD2, GCH1, GCK, GCKR, GDNF, GGT1, GGT2P, GH1, GH2, GHRL, GHSR, GIPR, GJB2, GJB6, GLRA1, GNB3, GPT, GSTM1, GSTP1, GSTT1,
H3-4, HBA1, HBG2, HCRT, HESX1, HHEX, HIF1A, HIPK2, HLA-B, HMGA1, HMMR, HNF1A, HOXB13, HP, HR, HSD11B1, HSPA4, HTR1A, HTR1B, HTR2A, ICAM1, IDE, IFNB1, IFNG, IGF1,
IGF2, IGFBP3, IL12B, IL16, IL17A, IL17RB, IL18, IL1A, IL1B, IL1RN, IL23A, IL33, IL33R, IL5, IL6, IL6R, INS, INSIG2, IRS4, ITGAV, ITGB3, ITLN1, KCNJ5, KDR, KIT,
KLK3, KRT19, LBR, LDHA, LDHB, LEP, LEPQTL1, LEPR, LGALS3, LGALS3BP, LGR4, LGR5, LIPC, LPL, LRP1, LRP1B, MAOA, MBP, MC3R, MC4R, MCM2, MCM6, MEN1, MGP, MIR122,
MIR125B1, MIR221, MIR325, MIRLET7I, MKI67, MLH1, MME, MMP1, MMP2, MMP3, MMP9, MNX1, MPO, MPZ, MSH2, MSH6, MSTN, MT-CO2, MTCH2, MTHFR, MUC16, MUC7, MYC, NAMPT, NANOG,
NCOA3, NEUROG3, NEWENTRY, NOCT, NOS2, NOS3, NOTCH1, NOTCH3, NPHS2, NPPA, NPPB, NPY, NPY2R, NR3C1, NRXN3, NTN1, NTRK2, NUCB2, NUDT3, OCA2, OLIG1, OLIG2, OLR1, PAFAH2, PAH,
PANK2, PAX2, PCDH12, PCSK1, PDGFRA, PDYN, PEPD, PGF, PGR, PIEZO1, PIK3CA, PIK3R1, PKP1, PLA2G7, PLAGL1, PMCH, PMS2, PNPLA2, PNPLA3, PNPLA6, PON1, POU5F1, PPARD, PPARG, PPARGC1A,
PRDM16, PRL, PROC, PROM1, PTGES2, PTGS2, PTH, PTPRR, PTTG1, QPCTL, RARRES2, RASA1, RBP4, RETN, RNF8, RNLS, ROS1, RPL21P7, RYR1, S100A1, S100A8, S100A9, S100B, SACS, SCD,
SCGB2A2, SCLT1, SDC1, SELP, SERPINA12, SERPINE1, SFRP5, SHBG, SHH, SIM1, SIRT1, SIX3, SKP2, SLC13A5, SLC2A1, SLC2A4, SLC2A9, SLC45A2, SLC4A1, SLC6A3, SLC6A4, SNCB, SOD1, SOD2, SORBS1,
SOX1, SPP1, STAT3, TAP1, TBC1D22A, TBC1D32, TCF4, TCF7L2, TEK, TERT, TET2, TF, TGFB1, TGM1, THADA, THPO, THRB, TIMP2, TK1, TLR4, TLR6, TLX3, TMEM18, TMPRSS2, TNF,
TNFRSF11B, TNFRSF12A, TNFRSF1B, TNFSF11, TNFSF12, TNNI3, TNNT2, TOP2A, TOP2B, TP53, TP63, TP73, TPSAB1, TREM1, TRIB2, TRIM63, TSC2, TTR, TYMP, TYR, UBE2C, UBE2N, UBE2V2, UCP2, UCP3,
UGT8, VASP, VCAM1, VDR, VEGFA, VEGFC, VHL, VIM, VPS13A, VWF, WFDC2, WNT3, WRN, ZAP70, ZIC2
